# small penis

Organism: Mus musculus
Source: Mouse Genome Informatics, Mammalian Phenotype annotations of single-gene genotypes

reduced size of the organ of copulation and urination in the male

Genes whose perturbation gives this phenotype (10):
- Gnrh1 (gonadotropin releasing hormone 1): Gnrh1<hpg>/Gnrh1<hpg> PMID:198666
- Fkbp4 (FK506 binding protein 4): Fkbp4<tm1Shou>/Fkbp4<tm1Shou> PMID:17142810
- Kctd13 (potassium channel tetramerisation domain containing 13): Kctd13<em1Djla>/Kctd13<em1Djla> PMID:36196997
- Nhlh2 (nescient helix loop helix 2): Nhlh2<tm1Irk>/Nhlh2<tm1Irk> PMID:9090387; Nhlh2<tm1Thbr>/Nhlh2<tm1Thbr> PMID:15470499
- Kiss1 (KiSS-1 metastasis-suppressor): Kiss1<tm1Coll>/Kiss1<tm1Coll> PMID:17563351
- Arb2a (ARB2 cotranscriptional regulator A): Arb2a<Tg(Tyr)TpNpin>/Arb2a<Tg(Tyr)TpNpin> PMID:29311329
- Kiss1r (KISS1 receptor): Kiss1r<tm1Gstn>/Kiss1r<tm1Gstn> PMID:14652023; Kiss1r<Gt1Stei>/Kiss1r<Gt1Stei> PMID:17699664; Kiss1r<tm1.1Lex>/Kiss1r<tm1.1Lex> PMID:22067321
- Gnrhr (gonadotropin releasing hormone receptor): Gnrhr<hh>/Gnrhr<hh> PMID:15625238; Gnrhr<Gt(181A6)Cmhd>/Gnrhr<Gt(181A6)Cmhd> PMID:20068010
- Lhcgr (luteinizing hormone/choriogonadotropin receptor): Lhcgr<tm1Hht>/Lhcgr<tm1Hht> PMID:11145748; Lhcgr<tm1Zmlei>/Lhcgr<tm1Zmlei> PMID:11145749
- Wdr11 (WD repeat domain 11): Wdr11<Gt(Ayu21-KBW205)Imeg>/Wdr11<Gt(Ayu21-KBW205)Imeg> PMID:29263200

Identifier: MP:0005188
Synonyms: decreased penis size; micropenis
Parent terms: is a abnormal penis morphology
